Organism: Homo sapiens
Source: Harmonizome dataset GO Biological Process Annotations 2023
Set type: biological process
Association: gene-biological process associations from curated gene annotations
Measurement: association by literature curation

Genes (15):
- ALPK2 (alpha kinase 2)
- ALPK3 (alpha kinase 3)
- ASB2 (ankyrin repeat and SOCS box containing 2)
- CXADR (CXADR cell adhesion molecule)
- JAG1 (jagged canonical Notch ligand 1)
- LRRC10 (leucine rich repeat containing 10)
- LRRC27 (leucine rich repeat containing 27)
- MYH11 (myosin heavy chain 11)
- MYH6 (myosin heavy chain 6)
- NKX2-5 (NK2 homeobox 5)
- NOTCH1 (notch receptor 1)
- SLC8A1 (solute carrier family 8 member A1)
- TCAP (titin-cap)
- TTN (titin)
- VEGFA (vascular endothelial growth factor A)

Set: cardiac cell development
The process whose specific outcome is the progression of a cardiac cell over time, from its formation to the mature state. A cardiac cell is a cell that will form part of the cardiac organ of an individual. (Gene Ontology, GO_0055006)
Link: http://amigo.geneontology.org/amigo/term/GO_0055006
